SPMIP8 (Homo sapiens): relations recorded in curated interaction databases

SPMIP8 interacts with HSPA5 (IntAct/BioGRID) [PMID 28514442, 33961781]; HSPD1 (BioGRID) [PMID 33961781]; LONP1 (BioGRID) [PMID 33961781]; NAGLU (BioGRID) [PMID 33961781].